Organism: Homo sapiens
Source: Harmonizome dataset HPO Gene-Disease Associations
Set type: phenotype
Association: gene-phenotype associations by mapping disease genes to disease phenotypes
Measurement: association by data aggregation

Genes (7):
- CASP10 (caspase 10)
- ALAS2 (5'-aminolevulinate synthase 2)
- FASLG (Fas ligand)
- FAS (Fas cell surface death receptor)
- WAS (WASP actin nucleation promoting factor)
- TMPRSS6 (transmembrane serine protease 6)
- STK11 (serine/threonine kinase 11)

Gene list: iron deficiency anemia
Link: http://compbio.charite.de/hpoweb/showterm?id=HP:0001891
